ZBTB22 (zinc finger and BTB domain containing 22)
Homo sapiens, ChEA3 tissue library, heart

Content: genes co-expressed with the factor in samples of this tissue

Co-expressed genes (300):
TADA3, LRRC14, AKR7A2, ERI3, NFKBIL1, PTDSS2, MED29, CHMP1A, CBX8, CDK9, OXLD1, EXOC7, GLI4, CTBP1, ANXA6, IRF2BP1, FAAP100, RING1, RAB40C, PPP1R37, MRPL49, ARPC1A, AAMP, MAP2K2, VMA22,
SKIC2, SUPT5H, INTS5, TMEM129, CCDC71, ABHD8, KLHL22, DNAL4, CCDC106, APBB1, PUF60, CUEDC2, AGAP3, RBM42, SH3GLB2, TBCC, USP20, FAM32A, PIGQ, ASB13, RFNG, ZNF580, ZNF512B, ARF5, ZFTRAF1,
CD2BP2, SPATA20, TUBGCP2, WDR83OS, TAF6L, FKBP8, PREB, DHX30, CAMKK1, ACTR1A, PGAP3, CCS, AKAP17A, SDHAF1, PPP2R5D, B4GALT2, UBL7, FPGS, TMEM115, PEX10, SCRN2, RNF113A, DPCD, COQ8B, NT5C3B,
R3HCC1, ZNF319, AAR2, RUSF1, VARS2, UBAC2, RIC8A, DRG2, STX10, NKIRAS2, GPS1, B4GAT1, OGFOD3, BAP1, CHMP7, SERTAD3, APH1A, LRRC41, ANAPC2, FLYWCH2, PEX16, NRSN2, MRPL43, TRMT2A, ABHD12,
AGPAT1, GSS, SEC24C, PEF1, CDIPT, GPSM1, MBD1, CPLANE2, HSD17B10, AKT1, COG4, DHX16, ZFPL1, PLEKHH3, SNX21, INPPL1, ELP6, ABCD1, ADAMTS13, DGCR6L, ISOC2, TRIR, CLPP, BBLN, PNMA8B,
GORASP1, ADCK5, GIPC1, COPE, VPS16, SDF4, SCAF1, DXO, DDX49, MCAT, ARRDC1, MRPL28, SF3B5, THAP11, LRP3, PRPF6, DRAP1, MVB12A, HPS6, POLD2, ZFYVE19, FAM3A, STX5, SLC38A10, POLG,
RABGGTA, RAB24, NPEPL1, RBCK1, EVI5L, ATAD3A, PIN1, GNB2, TRPC4AP, IQCE, ATP6V1G1, TYK2, TAB1, DNPH1, DHPS, POMGNT2, TMEM203, PACS2, KBTBD4, RAB11FIP3, CDC34, ZBTB42, ATG4B, EIF3G, ABHD17A,
WDR6, KCTD17, KIFC2, PNKP, LMAN2, SLC26A11, TIGD5, GAA, CANT1, CIAPIN1, PFKL, LAMTOR1, TUBG2, RPUSD1, POLL, MEGF8, PPP6R1, UROS, IFI27L1, SLC39A3, APEH, URM1, CHPF, TBC1D10B, TMEM222,
CARD19, STRN4, TAX1BP3, GPAT4, RHBDD2, CD320, BRF1, TMEM9, RPS6KA4, SSU72, INTS1, DEAF1, ZNHIT1, SMPD2, RXRB, TMED1, SSH3, THAP4, PMPCA, SART1, IGHMBP2, B4GALT3, TMEM80, RETREG2, CCR10,
LRRC75B, NOC2L, HDHD5, NELFE, C1orf159, OTUB1, ERCC3, NAXD, PEX5, B3GALT6, JMJD4, FAM234A, PIGS, P4HTM, LZTR1, SCRIB, WRAP73, TCEA2, NELFB, PSMD3, ZMAT5, RRAGA, PJA1, RTL6, PGAP6,
SAMD10, COMMD5, METTL26, RNF5, CMTR1, NIT1, MTCH1, TAF6, CD99, SLC33A2, PDXP, GRB2, ARF1, MAGEF1, TSSC4, ABCA2, TBL3, SMG5, IFI27L2, SZRD1, UCK1, VPS28, CCDC51, SNX17, SELENOO,
VPS26B, CDC37, BCAR1, GPX1, PEPD, CHLSN, EGLN2, PHRF1, RABEP2, PRKAR1B, RGL2, MIB2, YIF1A, TPI1, SNAPC2, FBXW9, FARSA, BRAT1, PAF1, PCED1A, FBXO44, NCDN, TEAD3, TBC1D13, C19orf53
